GO term: regulation of modification of postsynaptic structure
Species: Sus scrofa
Database: Gene Ontology annotations
Description: Any process that modulates the frequency, rate or extent of modification of postsynaptic structure.
Identifier: GO:0099159
Synonyms: regulation of postsynapse remodelling
Parent terms: is a regulation of modification of synaptic structure
Regulates: regulates modification of postsynaptic structure
Child terms with annotated genes: regulation of modification of postsynaptic actin cytoskeleton (1)
Aspect: biological process
Evidence codes: IEA electronic annotation

Genes annotated directly: involved in, IEA (5):
CAMKV, EGLN1, PDXP, RAPGEF2, RHOA
